# sphingomyelin phosphodiesterase D activity

Organism: Dictyostelium discoideum
Source: Gene Ontology annotations
Aspect: molecular function
Evidence codes: IEA electronic annotation

Catalysis of the reaction: H2O + sphingomyelin = ceramide 1-phosphate + choline + H+.

Genes annotated directly (1):
- DDB_G0293534 (hypothetical protein): enables, IEA

Identifier: GO:0050290
Parent terms: is a sphingomyelin phosphodiesterase activity
